Gene list: Childhood-onset cerebral X-linked adrenoleukodystrophy
Species: Homo sapiens
Database: Enrichr library Rare Diseases AutoRIF Gene Lists
Set type: genes associated with a disease
Resource: https://amp.pharm.mssm.edu/geneshot/

Genes (9):
- ABCD1 (ATP binding cassette subfamily D member 1)
- ABR (ABR activator of RhoGEF and GTPase)
- AMN (amnion associated transmembrane protein)
- CBS (cystathionine beta-synthase)
- DHFR (dihydrofolate reductase)
- MTHFR (methylenetetrahydrofolate reductase)
- MTR (5-methyltetrahydrofolate-homocysteine methyltransferase)
- MTRR (5-methyltetrahydrofolate-homocysteine methyltransferase reductase)
- RFC1 (replication factor C subunit 1)
